HP_BROAD_NECK
Homo sapiens, MSigDB 2026.2.Hs, Human Phenotype Ontology

Broad neck. Increased side-to-side width of the neck. [https://orcid.org/0000-0002-0736-9199]

Exact source: HP:0000475

Members (36):
KRAS RPS26 HES7 WNT7A ZMYM2 UBE2A PHGDH MAPRE2 FHL1 NUP88 SVIL IGBP1 POLE ZFX BPTF HYLS1 DHX37 CCDC22 RPS28 MAP2K1 NF1 SLC2A1 PSMD12 DHRS3 FILIP1
TOGARAM1 MED12 MAP2K2 MEGF8 TECPR2 TWIST1 BRAF COG1 RAPSN B3GLCT PPP1CB
